Organism: Mus musculus
Source: TFLink, small-scale evidence

Targets (3):
- Mitf (melanogenesis associated transcription factor): chromatin immunoprecipitation assay, inferred by curator [GTRD, TRRUST]; PMID 27924024, 29087512, 15576400
- Nes (nestin): inferred by curator [TRRUST]; PMID 15893976, 29087512
- Vsx1 (visual system homeobox 1): chromatin immunoprecipitation assay, inferred by curator [GTRD, TRRUST]; PMID 29087512, 17919464, 27924024

Transcription factor: Vsx2 (visual system homeobox 2)
